# MSN_209, allen brain

Organism: Homo sapiens
Source: Human Reference Atlas ASCT+B tables
Organ: allen brain
References: Siletti, Kimberly et al. 2022. "Transcriptomic diversity of cell types across the adult human brain." bioRxiv. https://doi.org/10.1101/2022.10.12.511898; https://doi.org/10.1101/2022.10.12.511898

Gene markers (4):
- LINC02137 (long independently transcribed non-coding RNA 2137)
- DRD1 (dopamine receptor D1)
- SH3RF2 (SH3 domain containing ring finger 2)
- RP11-358P11.1

Located in: basal forebrain
